Interconversion of nucleotide di- and triphosphates
Homo sapiens, Harmonizome dataset Reactome Pathways 2024

Link: https://reactome.org/PathwayBrowser/#/R-HSA-499943
Set type: pathway
Association: protein-pathway associations from curated pathways
Measurement: association by literature curation

Genes (29):
NUDT13, AK5, AK2, NME3, RRM1, NME4, GSR, TXNRD1, AK6, GUK1, AK8, AK1, DCTPP1, DCTD, RRM2, CTPS1, DUT, DTYMK, NME1, AK4, CTPS2, AK7, NME2, CMPK1, GLRX,
TXN, RRM2B, AK9, TYMS
